Organism: Rattus norvegicus
Source: Rat Genome Database disease ontology annotations
Further genes annotated only to more specific terms: 1368
Evidence codes: ISO sequence orthology

Genes annotated directly (12):
- Il1b (interleukin 1 beta): ISO from CTD PMID:36108500
- Tnf (tumor necrosis factor): ISO from CTD PMID:36108500
- Il17a (interleukin 17A): ISO from CTD PMID:36108500
- Apoa4 (apolipoprotein A4): ISO from CTD PMID:35999755
- Il6 (interleukin 6): ISO from CTD PMID:36108500
- Dpep1 (dipeptidase 1): ISO from CTD PMID:35999755
- Cfb (complement factor B): ISO from CTD PMID:35999755
- C3 (complement C3): ISO from CTD PMID:35999755
- Alb (albumin): ISO from CTD PMID:35999755
- Hp (haptoglobin): ISO from CTD PMID:35999755
- Il10 (interleukin 10): ISO from CTD PMID:36108500
- Ltf (lactotransferrin): ISO from CTD PMID:35999755

Disease: Chemically-Induced Disorders
Disorders caused by the intentional or unintentional ingestion or exposure to chemical substances such as PHARMACEUTICAL PREPARATIONS; NOXAE; and PESTICIDES.
Identifier: DOID:9008261
Synonyms: Chemically-Induced Disorder
Parent terms: is a disease
Child terms with annotated genes: substance-related disorder (769); Poisoning (705); Drug-Related Side Effects and Adverse Reactions (680)
